Organism: Rattus norvegicus
Source: Gene Ontology annotations
Aspect: molecular function
Evidence codes: IBA biological aspect of ancestor; IEA electronic annotation; ISO sequence orthology

Genes annotated directly (5):
- Nsun2 (NOP2/Sun RNA methyltransferase 2): enables, IBA
- Nsun6 (NOP2/Sun RNA methyltransferase 6): enables, IBA
- Nsun5 (NOP2/Sun RNA methyltransferase 5): enables, IBA; IEA; ISO
- Nop2 (NOP2 nucleolar protein): enables, IBA; IEA; ISO
- Nsun4 (NOP2/Sun RNA methyltransferase 4): enables, IBA; ISO

GO term: rRNA (cytosine-C5-)-methyltransferase activity
Catalysis of the transfer of a methyl group from S-adenosyl-L-methionine to cytosine to form 5-methylcytosine in small subunit ribosomal RNA.
Identifier: GO:0009383
Parent terms: is a C-methyltransferase activity; is a rRNA (cytosine) methyltransferase activity
